Gene set: GOMF_MISMATCHED_DNA_BINDING
Species: Mus musculus
Database: MSigDB 2026.2.Mm, GO molecular function
Description: mismatched DNA binding
Exact source: GO:0030983

Members (13):
- Aptx (aprataxin)
- Mlh1 (mutL homolog 1)
- Mlh3 (mutL homolog 3)
- Msh2 (mutS homolog 2)
- Msh3 (mutS homolog 3)
- Msh4 (mutS homolog 4)
- Msh5 (mutS homolog 5)
- Msh6 (mutS homolog 6)
- Mutyh (mutY DNA glycosylase)
- Pcna (proliferating cell nuclear antigen)
- Pms1 (PMS1 homolog 1, mismatch repair system component)
- Pms2 (PMS1 homolog2, mismatch repair system component)
- Tdg (thymine DNA glycosylase)
